Kinase: AAK1 (AP2 associated kinase 1)
Organism: Homo sapiens
Source: KEA3, prePPI library
Content: binding partners predicted by PrePPI

Interacting proteins (366):
AAK1 ABI1 ABL1 ABL2 ACVR1 ACVR1C ACVR2B AKT1 AKT2 AKT3 ALK ANKIB1 ANKRD17 ANKRD34A ANLN AP2A1 AP2B1 AP2M1 APP AR ARAF ASAP1 ATM ATP13A2 AURKA
BCAR1 BMP2K BMPR1B BMPR2 BMX BRAF BRSK1 BTRC CAMK1 CAMK2A CAMK2B CAMK2D CAMK2G CAMKK1 CAMKK2 CAMKV CASK CCNB1 CCND1 CDC14A CDC42BPA CDC42BPB CDK1 CDK11A CDK11B
CDK13 CDK14 CDK15 CDK2 CDK4 CDK5 CDK5R1 CDK5R2 CDK9 CDKL1 CDKL2 CDKL3 CDKL4 CDKL5 CHEK1 CHUK CIT CLTB CLTC CRK CRKL CSK CSNK1A1 CSNK1A1L CSNK1D
CSNK1E CSNK1G1 CSNK1G2 CSNK1G3 CSNK2A1 CSNK2A2 CSNK2A3 CTNNB1 CTR9 DAPK3 DCLK1 DCLK2 DDR2 DIPK1A DIPK1B DLG1 DMPK DOCK1 DRC5 DSTYK DYNLT1 DYRK1A DYRK2 EGFR EP300
EPHA10 EPHA4 EPHA5 EPHA6 EPS8L1 ERN2 ESR1 EZR FOXP3 FRS2 FYB2 FYN GABARAPL2 GAK GARRE1 GEMIN7 GNB1 GRB2 GRK1 GRK2 GRK4 GRK5 GRK7 GSK3A GSK3B
GTSE1 HDAC1 HERPUD2 HGS HIPK1 HIPK2 HIPK3 HIPK4 HSPA1L HSPA4 HSPA5 HSPA8 IGF1R IKBKB ILK IRAK1 IRAK4 IRS1 IRS4 ITGA4 ITK JAK1 JAK2 KALRN KSR1
LATS1 LATS2 LCK LIMK1 LIMK2 LMTK3 LYN MACF1 MAK MAP2K4 MAP2K5 MAP2K7 MAP3K1 MAP3K10 MAP3K11 MAP3K12 MAP3K13 MAP3K14 MAP3K19 MAP3K2 MAP3K20 MAP3K21 MAP3K3 MAP3K4 MAP3K5
MAP3K7 MAP3K8 MAP4K1 MAP4K3 MAP4K4 MAPK1 MAPK11 MAPK12 MAPK13 MAPK14 MAPK3 MAPK4 MAPK6 MAPK8 MAPK8IP3 MAPKAPK2 MAPKAPK5 MAPRE1 MAPRE3 MARK2 MARK3 MARK4 MAST1 MAST2 MAST3
MAST4 MATK MINK1 MKNK1 MKNK2 MMS19 MTOR MUSK MYLK MYLK3 NCK1 NCK2 NEDD9 NEK10 NEK3 NEK4 NEK5 NEK7 NEK9 NIM1K NOTCH1 NR2C1 NR3C1 NRBP2 NTRK1
NTRK2 OTOR OXSR1 PABPC1 PAK1 PAK2 PAK3 PAK4 PCNA PDGFRA PDGFRB PDIK1L PDPK1 PDPK2P PEAK1 PHKG1 PHKG2 PIK3R4 PIM3 PKDCC PKN1 PKN2 PKN3 PLEKHA7 PLK1
PLK3 PLK5 PLS3 PNCK PPP1R13L PRKAA1 PRKACA PRKACB PRKAR1B PRKAR2A PRKAR2B PRKCA PRKCB PRKCD PRKCE PRKCG PRKCH PRKCI PRKCQ PRKCZ PRKD1 PRKD2 PRKD3 PRKG1 PRKG2
PRKY PRP4K PSKH1 PSKH2 PTK2 PTPN11 PTPN12 PXK RAB1A RAF1 RBBP4 RET RIOK3 RIPK1 ROCK1 ROCK2 RPS6KA2 RPS6KA3 RPS6KA4 RPS6KA5 RPS6KA6 RPS6KB1 RPS6KB2 RPS6KC1 RPS6KL1
RUNX1T1 RYK SBK1 SCYL1 SCYL2 SCYL3 SFN SHC1 SIK3 SMAD3 SNRK SORBS2 SPEG SPTAN1 SQSTM1 SRC SRPK1 SRPK2 SSH2 STAT1 STK11 STK17A STK24 STK25 STK3
STK32C STK35 STK38 STK38L STK4 SUMO1 TAOK1 TAOK2 TAOK3 TEC TESK1 TGFBR1 TGFBR2 TLK1 TLK2 TNIK TNNI3K TRAF2 TRAF6 TRIB3 TRIO TSSK2 TSSK3 TSSK6 ULK1
ULK2 ULK3 VARS1 VDR WASHC2A WDR48 WDR5 WNK1 WNK3 XPO1 YES1 YWHAB YWHAE YWHAG YWHAQ YWHAZ
